Organism: Homo sapiens
Source: Harmonizome dataset MiRTarBase microRNA Targets
Set type: microRNA
Association: target gene-microRNA associations from low-throughput or high-throughput microRNA targeting studies
Measurement: association by data aggregation

Genes (289):
ACACA ACTB ACTG1 AHSA1 ALG3 AP1B1 APP ATF5 ATP11B ATP7B ATXN7L3 AUTS2 BAG6 BBC3 BPTF C8orf33 CABYR CANX CAPRIN1 CASC3 CASKIN2 CAST CBX2 CCDC47 CDK18
CDKL5 CDKN1B CDKN1C CEP250 CERS2 CKAP2 CLDN23 COIL COL5A2 CORO1A CSAG1 CSNK1G1 DAG1 DARS2 DAXX DAZAP1 DBN1 DBNL DCAF7 DDX21 DERA DICER1 DMWD DOCK5 DPP8
EEF2 EIF2S1 EIF3B EIF3I ELOB ENO1 EPB41L2 ERCC6L ESR1 ETS1 EXOSC1 EXOSC10 EZR FAM53C FASN FAT1 FBXO21 FBXW2 FLNA FOS FOXO3 FPGS FUBP1 FYTTD1 GANAB
GCN1 GDI1 GDI2 GLO1 GLRX5 GRB10 GTF3C5 H4C15 HAUS8 HCFC1 HDGF HDLBP HERC4 HES1 HEXIM1 HIPK2 HMGA1 HNRNPD HNRNPH1 HOXA13 HSP90AA1 HSPA14 HYCC2 IARS1 ICAM1
ILK IPO5 IRAK1 IRF2BP2 IRS4 ISG20L2 JTB KIF3B KIF4A KIF5C KIT KITLG KLHL27 KMT2D KNSTRN KPNA6 KPNB1 LGALS3BP LRP10 LUC7L2 LYN MACF1 MAK16 MAP1B MARS1
MAZ MCM3 MCM3AP MCM7 MDH2 MDN1 MEA1 MESD MGAT4B MINK1 MMP1 MORF4L1 MROH1 MROH8 MTA2 MTRFR NARS1 NCAPD2 NCKAP5L NDC1 NFS1 NGRN NKAPD1 NKRF NLE1
NOLC1 NSMF NSUN5 OAZ2 OGFOD1 OLA1 OSBPL10 PACS2 PAIP2 PAN2 PANK3 PARK7 PBX2 PCBP2 PCNT PDXDC1 PEBP1 PELI2 PFN1 PHAX PHRF1 PIGQ PIP5K1A PKM PKP2
PLXNB2 POLD2 POLE POM121 POMGNT1 PPM1H PPP2R1A PPP2R2A PPP6C PPRC1 PRDX4 PRICKLE4 PRRC2A PSMC4 PTDSS2 PTEN QKI RABL6 RANBP10 RAP1GAP2 RBM10 RBM15B RBSN RECK RFC1
RNF10 RNF215 RNF4 RPL12 RPL8 RPS17 RPS2 SACK1G SAP30L SAPCD2 SART1 SCARB2 SDHA SEC24C SELE SEPTIN11 SERTAD4 SETD1B SF3B3 SHISA2 SKIC2 SLC25A10 SLC25A36 SLC25A51 SLC35A2
SLC37A4 SLFN11 SMARCA4 SMC6 SOD2 SON SORT1 SPTBN2 SRRM2 SRRT SS18 SSH2 STAT5A STOX2 SUN2 SV2A TANGO6 TATDN2 TCEAL1 TCERG1 TCOF1 TEX10 THOP1 TIMM50 TIMP3
TLE3 TLN1 TMED7 TMEM245 TMUB1 TNFSF10 TNRC6B TOM1 TOP3A TP53 TRAP1 TRIM44 TRMT5 TXN UBA1 UBIAD1 UBR7 UHRF2 UROD USP15 USP9X VCL VCP WDR6 XPO6
YLPM1 YWHAG YY1AP1 ZBTB35 ZBTB7A ZFYVE16 ZFYVE9 ZMYND11 ZNF460 ZNF708 ZNF714 ZNF770 ZNF772 ZW10

Set: hsa-miR-222-3p
Link: http://mirtarbase.mbc.nctu.edu.tw/php/detail.php?mirtid=MIRT000018
